GO term: potassium ion binding
Species: Candidozyma auris
Database: Gene Ontology annotations
Description: Binding to a potassium ion (K+).
Identifier: GO:0030955
Synonyms: K ion binding
Parent terms: is a alkali metal ion binding
Aspect: molecular function
Evidence codes: IEA electronic annotation

Genes annotated directly (2):
- B9J08_003632: enables, IEA
- CJI97_003705: enables, IEA
